thyroid hormone binding
Macaca mulatta, Gene Ontology annotations

Binding to thyroxine (T4) or triiodothyronine (T3), tyrosine-based hormones produced by the thyroid gland.

Identifier: GO:0070324
Parent terms: is a hormone binding
Aspect: molecular function
Evidence codes: IBA biological aspect of ancestor; IEA electronic annotation; ISS sequence or structural similarity

Genes annotated directly (2):
- CRYM (crystallin mu): enables, IBA; IEA
- CTSH (cathepsin H): enables, IEA; ISS

Genes annotated directly: enables, IEA (4):
- THRB (thyroid hormone receptor beta)
- THRA (thyroid hormone receptor alpha)
- ALDH1A3 (aldehyde dehydrogenase 1 family member A3)
- TTR (transthyretin)
